microRNA set: KQ759512.1 11816 11879
Species: Gallus gallus
Database: miEAA, miRBase Cluster precursor

microRNAs (2):
gga-mir-122-2, gga-mir-122b-2
